Organism: Homo sapiens
Source: Enrichr library PFOCR Pathways 2023
Set type: genes read from a pathway figure of a published paper
Resource: https://pfocr.wikipathways.org/

Genes (9):
- INS (insulin)
- OTP (orthopedia homeobox)
- RAN (RAN, member RAS oncogene family)
- INS2
- MAL (mal, T cell differentiation protein (MAL blood group))
- NNAT (neuronatin)
- NANP (N-acetylneuraminic acid phosphatase)
- CALY (calcyon neuron specific vesicular protein)
- AR (androgen receptor)

Set: PMC2723150 F1
Study: PMC2723150
